Phenotype: abnormal enzyme/coenzyme activity
Species: Mus musculus
Database: Mouse Genome Informatics, Mammalian Phenotype annotations of single-gene genotypes
Description: altered ability of any enzyme or their cofactors, to act as catalysts to induce chemical changes in other substances
Identifier: MP:0005584
Parent terms: is a abnormal metabolism
Child terms with annotated genes: abnormal renin activity (19); abnormal triglyceride lipase activity (11); abnormal alkaline phosphatase activity (26); abnormal ornithine carbamoyltransferase activity (1); abnormal hormone-sensitive lipase activity (2); abnormal purine-nucleoside phosphorylase activity (1); abnormal glucokinase activity (2); abnormal glyceraldehyde-3-phosphate dehydrogenase (NAD+) (phosphorylating) activity (1); abnormal peroxidase activity (8); abnormal choline O-acetyltransferase activity (3); abnormal glutamate decarboxylase activity (1); abnormal monoamine oxidase activity (1); abnormal angiotensin I-converting enzyme activity (4); abnormal brain enzyme/coenzyme activity (4); abnormal aldehyde dehydrogenase activity (1); abnormal cholinesterase activity (2); abnormal tyrosine 3-monooxygenase activity (3); abnormal pyruvate kinase activity (1); abnormal creatine kinase activity (3); abnormal NAD(P)H oxidase activity (2)

Genes whose perturbation gives this phenotype (213):
- Abcb4: Abcb4<tm1Bor>/Abcb4<tm1Bor> PMID:23545228
- Abhd16a: Abhd16a<tm1a(EUCOMM)Wtsi>/Abhd16a<tm1a(EUCOMM)Wtsi> PMID:25580854
- Abhd4 (abhydrolase domain containing 4): Abhd4<tm1Crv>/Abhd4<tm1Crv> PMID:25853435
- Abhd6: Abhd6<tm1a(EUCOMM)Hmgu>/Abhd6<tm1a(EUCOMM)Hmgu> PMID:26997277
- Acadl: Acadl<tm1Uab>/Acadl<tm1Uab> PMID:11590124
- Acadvl: Acadvl<tm1Uab>/Acadvl<tm1Uab> PMID:11590124
- Ace2: Ace2<tm1Lex>/Ace2<tm1Lex> PMID:27019629
- Acer1: Acer1<tm1(KOMP)Vlcg>/Acer1<tm1(KOMP)Vlcg> PMID:29056331
- Acot13: Acot13<tm1Deco>/Acot13<tm1Deco> PMID:22345407
- Acsl5 (acyl-CoA synthetase long-chain family member 5): Acsl5<tm1Lex>/Acsl5<tm1Lex> PMID:23767941; Acsl5<tm1Lex>/Acsl5<+> PMID:23767941
- Acvrl1: Acvrl1<tm1Enl>/Acvrl1<+> PMID:26398936
- Adap1: Adap1<tm1.1Ryya>/Adap1<tm1.1Ryya> PMID:33139322
- Adcy1: Adcy1<tm1Drs>/Adcy1<tm1Drs> PMID:7816821
- Adcy5: Adcy5<tm1Yish>/Adcy5<tm1Yish> PMID:12665504
- Adcy8: Adcy8<tm1Ljm>/Adcy8<tm1Ljm> PMID:10864938
- Adipor1: Adipor1<tm1Tka>/Adipor1<tm1Tka> PMID:17268472
- Agmo: Agmo<tm2a(EUCOMM)Wtsi>/Agmo<tm2a(EUCOMM)Wtsi> PMID:33726865; Agmo<tm2d(EUCOMM)Wtsi>/Agmo<tm2d(EUCOMM)Wtsi> PMID:33726865
- Agpat1: Agpat1<tm1Garg>/Agpat1<tm1Garg> PMID:28973305
- Ahr: Ahr<tm1Bra>/Ahr<tm1Bra> PMID:15123765
- Akr1a1: Akr1a1<tm1Maka>/Akr1a1<tm1Maka> PMID:22820017; Akr1a1<tm1Maka>/Akr1a1<+> PMID:22820017
- Aldh2: Aldh2<tm1Kaw>/Aldh2<tm1Kaw> PMID:10913633; Aldh2<tm1.1Mak>/Aldh2<+> PMID:26150517; Aldh2<tm1.1Mak>/Aldh2<tm1.1Mak> PMID:26150517
- Ap3b1: Ap3b1<pe>/Ap3b1<pe> PMID:25477496
- Apoe (apolipoprotein E): Apoe<tm1Unc>/Apoe<tm1Unc> PMID:11726538
- Arsk: Arsk<tm1b(KOMP)Wtsi>/Arsk<tm1b(KOMP)Wtsi> PMID:32856704
- Asah1: Asah1<tm1Medin>/Asah1<tm1Medin> PMID:23681708
- Asl: Asl<tm1Wjc>/Asl<tm1Wjc> PMID:12559843
- Ass1: Ass1<fold>/Ass1<fold> PMID:20724589; Ass1<bar>/Ass1<bar> PMID:20724589; Ass1<bar>/Ass1<fold> PMID:20724589
- Atox1: Atox1<Gt(IRESBetageo)3Pgr>/Atox1<Gt(IRESBetageo)3Pgr> PMID:11391006
- Atp1a3: Atp1a3<Myk>/Atp1a3<+> PMID:22025725
- Atp7a: Atp7a<Mo-vbr>/Y PMID:10098864; Atp7a<Mo-br>/Y PMID:16371425; Atp7a<Mo-blo>/? PMID:20889; 2 more
- Atpaf1: Atpaf1<em1Cya>/Atpaf1<em1Cya> PMID:34375736
- B4galt1: B4galt1<tm1Shur>/B4galt1<tm1Shur> PMID:9374408; B4galt1<tm2Shur>/B4galt1<tm2Shur> PMID:11900463
- BC004004: BC004004<em1Nju>/BC004004<em1Nju> PMID:35820707
- Bckdhb: Bckdhb<em1(IMPC)J>/Bckdhb<em1(IMPC)J> PMID:36880392
- Bcl3: Bcl3<tm1Rsch>/Bcl3<tm1Rsch> PMID:16148099
- Bmal1: Bmal1<tm1.2Shbi>/Bmal1<tm1.2Shbi> PMID:37117756
- Bud23: Bud23<em1Asil>/Bud23<+> PMID:31939735
- Cacna1s: Cacna1s<mdg>/Cacna1s<mdg> PMID:7286424; Cacna1s<tm1.1Arte>/Cacna1s<tm1.1Arte> PMID:26965373
- Cacna2d2: Cacna2d2<du>/Cacna2d2<du> PMID:5456441
- Cbl: Cbl<tm1Ddlb>/Cbl<tm2Wlan> PMID:17130487
- Ccs: Ccs<tm1Pcw>/Ccs<tm1Pcw> PMID:10694572
- Cd38: Cd38<tm1Lnd>/Cd38<tm1Lnd> PMID:9694721
- Cd8b1: Cd8b1<tm1Litt>/Cd8b1<tm1Litt> PMID:9647223
- Cda (cytidine deaminase): Cda<tm1d(EUCOMM)Wtsi>/Cda<tm1d(EUCOMM)Wtsi> PMID:36496104
- Cdc25a: Cdc25a<m1Rfp>/Cdc25a<m1Rfp> PMID:12411323
- Cdk5rap1 (CDK5 regulatory subunit associated protein 1): Cdk5rap1<tm1.2Tomik>/Cdk5rap1<tm1.2Tomik> PMID:25738458
- Cln3: Cln3<em1Dprc>/Cln3<em1Dprc> PMID:32601357
- Cox7a2l: Cox7a2l<Gt(OST241316)Lex>/Cox7a2l<Gt(OST241316)Lex> PMID:23857330
- Cryba1 (crystallin, beta A1): Cryba1<tm1a(EUCOMM)Hmgu>/Cryba1<tm1a(EUCOMM)Hmgu> PMID:26863613
- Csl: Csl<tm1(KOMP)Vlcg>/Csl<tm1(KOMP)Vlcg> PMID:31857692
- Cspg4: Cspg4<tm1Wbst>/Cspg4<tm1Wbst> PMID:10036240
- Ctsc (cathepsin C): Ctsc<tm1Ley>/Ctsc<tm1Ley> PMID:10411926
- Cyld: Cyld<tm1Scs>/Cyld<tm1Scs> PMID:16501569
- Cyp11b2: Cyp11b2<tm2Hsk>/Cyp11b2<tm2Hsk> PMID:18039983
- Cyp2a12 (cytochrome P450, family 2, subfamily a, polypeptide 12): Cyp2a12<em1Utr>/Cyp2a12<em1Utr> PMID:31645370
- Cyp2c70: Cyp2c70<em1Utr>/Cyp2c70<em1Utr> PMID:31645370
- Cyp4f14: Cyp4f14<tm1Rspk>/Cyp4f14<tm1Rspk> PMID:22665481
- Dcaf11: Dcaf11<tm1d(KOMP)Wtsi>/Dcaf11<tm1d(KOMP)Wtsi> PMID:38767782
- Ddah1: Ddah1<tm1.1Yjch>/Ddah1<tm1.1Yjch> PMID:21493890
- Dgkd: Dgkd<tm1Mtop>/Dgkd<tm1Mtop> PMID:17021016
- Dhcr7: Dhcr7<tm1Gst>/Dhcr7<tm1Gst> PMID:11560960
- Dhrs3: Dhrs3<tm1(NCOM)Mfgc>/Dhrs3<tm1(NCOM)Mfgc> PMID:24733397
- Dhrs9: Dhrs9<tm1(KOMP)Vlcg>/Dhrs9<tm1(KOMP)Vlcg> PMID:34953854
- Dll1: Dll1<tm1Gos>/Dll1<+> PMID:19562077
- Dsel: Dsel<tm1Mmac>/Dsel<tm1Mmac> PMID:22496542
- Emc10: Emc10<tm1.2Smoc>/Emc10<tm1.2Smoc> PMID:29659949
- Enam: Enam<abte>/Enam<+> PMID:22813216; Enam<Abte2>/Enam<+> PMID:22813216
- Es3: Es3<c-nH>/Es3<c-nH>
- Ethe1: Ethe1<tm1.1Zev>/Ethe1<tm1.1Zev> PMID:19136963
- Exoc6: Exoc6<hbd>/Exoc6<hbd> PMID:3960859
- f: f/f PMID:1194836
- Fas: Fas<lpr>/Fas<lpr> PMID:12974753
- Fgf10: Fgf10<tm1Ska>/Fgf10<Tg(Myl3-lacZ)24Buck> PMID:15800000
- Fktn: Fktn<tm2(FCMD)Ttd>/Fktn<tm2(FCMD)Ttd> PMID:17034757; Fktn<tm1Ttd>/Fktn<tm2(FCMD)Ttd> PMID:19017726
- Foxo6 (forkhead box O6): Foxo6<tm1(KOMP)Vlcg>/Foxo6<tm1(KOMP)Vlcg> PMID:25944898
- Fshr: Fshr<tm1Saco>/Fshr<+> PMID:14502087
- Fuca1: Fuca1<tm1Tlub>/Fuca1<tm1Tlub> PMID:27491075
- Galc: Galc<tm1Wngr>/Galc<tm1Wngr> PMID:11461188; Galc<twi>/Galc<twi> PMID:16624958
- Gapdh: Gapdh<m1Neu>/Gapdh<+> PMID:3796661; Gapdh<m2Neu>/Gapdh<+> PMID:3960038; Gapdh<m3Neu>/Gapdh<m3Neu> PMID:3796661; 2 more
- Gba1: Gba1<tm1Rlp>/Gba1<tm1Rlp> PMID:11994410; Gba1<tm1.1Karl>/Gba1<+> PMID:16954197; Gba1<tm1.1Eginn>/Gba1<tm1.1Eginn> PMID:24388731; 1 more
- Gba2: Gba2<tm1Rus>/Gba2<+> PMID:17080196; Gba2<tm1Rus>/Gba2<tm1Rus> PMID:17080196
- Gde1: Gde1<tm1Crv>/Gde1<tm1Crv> PMID:20393650
- Glrx2: Glrx2<tm1Ysh>/Glrx2<tm1Ysh> PMID:21983434
- Gnas: Gnas<tm1Gwa>/Gnas<+> PMID:11438605
- Gnptab: Gnptab<Gt(OST97730)Lex>/Gnptab<Gt(OST97730)Lex> PMID:17652091; Gnptab<tm1Kkol>/Gnptab<tm1Kkol> PMID:20472886; Gnptab<nym>/Gnptab<nym> PMID:25107912
- Gnptg: Gnptg<tm1Lex>/Gnptg<tm1Lex> PMID:17652091
- Gpc3: Gpc3<tm1Arge>/Y PMID:11846487
- Gpd1: Gpd1<d>/Gpd1<d> PMID:2466839
- Gpi1: Gpi1<b-m1Neu>/Gpi1<b-m1Neu> PMID:8417789; Gpi1<b-m2Neu>/Gpi1<b-m2Neu> PMID:8417789
- Gpt2: Gpt2<tm1a(KOMP)Wtsi>/Gpt2<tm1a(KOMP)Wtsi> PMID:27601654
- Gpx1: Gpx1<tm1Ysh>/Gpx1<+> PMID:8759521
- Gt(ROSA)26Sor: Gt(ROSA)26Sor<tm1(H1/tetO-RNAi:Fxn)Dhg>/Gt(ROSA)26Sor<+> PMID:29257745
- Gzmb: Gzmb<tm1Ley>/Gzmb<tm1Ley> PMID:16618603
- H6pd: H6pd<tm1Pmst>/H6pd<tm1Pmst> PMID:16356929; H6pd<tm1Pmst>/H6pd<tm1Pmst> PMID:18779947
- Hacd1: Hacd1<tm1Akih>/Hacd1<tm1Akih> PMID:28784662; Hacd1<tm1Akih>/Hacd1<+> PMID:28784662
- Hcfc1: Hcfc1<em1Poche>/Y PMID:35013307
- Hck: Hck<tm1Ern>/Hck<tm1Ern> PMID:12208875
- Hgsnat: Hgsnat<tm1a(EUCOMM)Wtsi>/Hgsnat<tm1a(EUCOMM)Wtsi> PMID:27491071
- Hint2: Hint2<tm1.1Geno>/Hint2<tm1.1Geno> PMID:22961760
- Hsd11b1: Hsd11b1<tm1.1Ggla>/Hsd11b1<tm1.1Ggla> PMID:18779947
- Ifnar1: Ifnar1<tm1Pjh>/Ifnar1<tm1Pjh> PMID:7479980
- Il4: Il4<tm1Cgn>/Il4<tm1Cgn> PMID:16413168
- Il9: Il9<tm1Anjm>/Il9<tm1Anjm> PMID:11070175
- Inpp5a: Inpp5a<Gt(OST50073)Lex>/Inpp5a<Gt(OST50073)Lex> PMID:26051944; Inpp5a<Gt(OST50073)Lex>/Inpp5a<+> PMID:26051944
- Jak2: Jak2<tm1Kf>/Jak2<+> PMID:16887119
- Klf15 (Kruppel-like transcription factor 15): Klf15<tm1Jain>/Klf15<tm1Jain> PMID:17403374
- Kmo: Kmo<tm1Pjmi>/Kmo<tm1Pjmi> PMID:24189070; Kmo<tm1.2Pjmi>/Kmo<tm1.2Pjmi> PMID:24189070
- Lao1: Lao1<tm1Oka>/Lao1<tm1Oka> PMID:19276171
- Large1: Large1<myd>/Large1<myd> PMID:19017726
- Ldha (lactate dehydrogenase A): Ldha<a-m9Neu>/Ldha<a-m9Neu> PMID:10886019; Ldha<a-m7Neu>/Ldha<a-m7Neu> PMID:10886019; Ldha<a-m9Neu>/Ldha<+> PMID:10886019; 1 more
- Lepr: Lepr<db>/Lepr<db> PMID:32233916
- Letm1 (leucine zipper-EF-hand containing transmembrane protein 1): Letm1<Gt(DD0926)Wtsi>/Letm1<+> PMID:23716663; Letm1<Gt(CC0204)Wtsi>/Letm1<+> PMID:23716663
- Lipe: Lipe<tm1Ishi>/Lipe<tm1Ishi> PMID:10639158
- Lox: Lox<tm1Soin>/Lox<tm1Soin> PMID:16192629
- Lpcat2 (lysophosphatidylcholine acyltransferase 2): Lpcat2<tm1.1Tksh>/Lpcat2<tm1.1Tksh> PMID:28341636
- Lpin1: Lpin1<fld>/Lpin1<fld> PMID:2050689; Lpin1<fld>/Lpin1<fld> PMID:24634820
- Lpin2: Lpin2<tm1Reue>/Lpin2<tm1Reue> PMID:22908270
- Lpin3 (lipin 3): Lpin3<tm1Reue>/Lpin3<tm1Reue> PMID:24634820
- M6pr: M6pr<tm1Hlk>/M6pr<tm1Hlk> PMID:8262065
- Map3k12: Map3k12<tm1Shir>/Map3k12<tm1Shir> PMID:17108173
- Map4k5: Map4k5<tm1Jhk>/Map4k5<tm1Jhk> PMID:16914735
- Mapk8: Mapk8<tm1Flv>/Mapk8<tm1Flv> PMID:16973441
- Mapk9: Mapk9<tm1Flv>/Mapk9<tm1Flv> PMID:16973441
- Mdh1: Mdh1<am1H>/Mdh1<+> PMID:7698769
- Me1: Me1<n>/Me1<n> PMID:7276516; Me1<n>/Me1<+> PMID:7276516
- Mga: Mga<Gt(E153E01)Wrst>/Mga<Gt(E153E01)Wrst> PMID:25516968
- Mgam: Mgam<tm1Lex>/Mgam<tm1Lex> PMID:17585022
- Mocs1: Mocs1<tm1Jre>/Mocs1<tm1Jre> PMID:12471057
- Mocs2: Mocs2<tm1(KOMP)Vlcg>/Mocs2<tm1(KOMP)Vlcg> PMID:27138983
- Mthfs: Mthfs<Gt(RRK291)Byg>/Mthfs<+> PMID:22303332
- Myh6: Myh6<tm1Jse>/Myh6<+> PMID:15001446; Myh6<tm2Jse>/Myh6<+> PMID:15001446
- Nat1: Nat1<Rgsc1523>/Nat1<Rgsc1523> PMID:18373979; Nat1<Rgsc1523>/Nat1<+> PMID:18373979
- Nat8l: Nat8l<tm1.2Meck>/Nat8l<tm1.2Meck> PMID:26511242
- Ndufs4: Ndufs4<tm1Capt>/Ndufs4<+> PMID:19460290
- Neu1: Neu1<a>/Neu1<a> PMID:19217813
- Nf1: Nf1<tm1Fcr>/Nf1<tm1Fcr> PMID:16906226
- Nfe2l2: Nfe2l2<tm1Ywk>/Nfe2l2<tm1Ywk> PMID:20692336
- Nqo1: Nqo1<tm1Akj>/Nqo1<tm1Akj> PMID:9516435
- Nqo2: Nqo2<tm1Akj>/Nqo2<tm1Akj> PMID:12351651
- Omp: Omp<tm1Flm>/Omp<tm1Flm> PMID:8790421
- Opa1: Opa1<tm1.1Geno>/Opa1<+> PMID:23250881
- Or2l13b: Or2l13b<em1Scjc>/Or2l13b<em1Scjc> PMID:35324479
- Otc (ornithine transcarbamylase): Otc<spf-ash>/Y PMID:2920015; Otc<spf>/Otc<+> PMID:7707692; Otc<spf>/Y PMID:7816342
- Pank1: Pank1<tm1.1Suja>/Pank1<tm1.1Suja> PMID:20559429
- Pappa: Pappa<tm1Cac>/Pappa<tm1Cac> PMID:20130263
- Pde10a: Pde10a<tm1Pfi>/Pde10a<tm1Pfi> PMID:16769090
- Pde1a: Pde1a<em1Cjwa>/Pde1a<em1Cjwa> PMID:28750036; Pde1a<em2Cjwa>/Pde1a<em2Cjwa> PMID:28750036
- Pde8a: Pde8a<tm1Dgen>/Pde8a<tm1Dgen> PMID:17172443
- Peds1: Peds1<tm1a(KOMP)Wtsi>/Peds1<tm1a(KOMP)Wtsi> PMID:32209662
- Pex7: Pex7<tm1Nbra>/Pex7<tm1Nbra> PMID:20060764
- Phkb: Phkb<em1(IMPC)J>/Phkb<+> PMID:36077341
- Piezo1: Piezo1<tm1a(KOMP)Wtsi>/Piezo1<tm1a(KOMP)Wtsi> PMID:25119035
- Pisd: Pisd<Gt1(Betageo)Jev>/Pisd<+> PMID:16192276
- Pklr: Pklr<slc>/Pklr<slc> PMID:7579416
- Pnliprp1: Pnliprp1<tm1Smoc>/Pnliprp1<tm1Smoc> PMID:21115337
- Pnp: Pnp<tm1Cmr>/Pnp<tm1Cmr> PMID:10859343
- Pnpla2: Pnpla2<tm1Rze>/Pnpla2<tm1Rze> PMID:20023287
- Poldip2: Poldip2<Gt(IST12080D9)Tigm>/Poldip2<+> PMID:23825363
- Pomgnt1: Pomgnt1<tm1Stk>/Pomgnt1<tm1Stk> PMID:19017726
- Pomgnt2: Pomgnt2<tm1Kkat>/Pomgnt2<tm1Kkat> PMID:24256719
- Pon1: Pon1<tm1Lus>/Pon1<tm1Lus> PMID:9685159
- Pon2 (paraoxonase 2): Pon2<Gt(XE661)Byg>/Pon2<Gt(XE661)Byg> PMID:16891303
- Ppme1: Ppme1<tm1Crv>/Ppme1<tm1Crv> PMID:18596935
- Ppox: Ppox<tm1Had>/Ppox<+> PMID:11929050; Ppox<tm1.1Had>/Ppox<+> PMID:11929050
- Ppp1r3a: Ppp1r3a<tm1Ptwc>/Ppp1r3a<tm1Ptwc> PMID:12606498; Ppp1r3a<tm1Adpr>/Ppp1r3a<tm1Adpr> PMID:11283248
- Ppp1r3c: Ppp1r3c<tm1Ars>/Ppp1r3c<+> PMID:12727934
- Prkca: Prkca<tm1Far>/Prkca<tm1Far> PMID:11923480
- Prop1: Prop1<df>/Prop1<df> PMID:12742526
- Psap: Psap<tm2Suz>/Psap<tm2Suz> PMID:11371512
- Pygl: Pygl<tm1a(KOMP)Wtsi>/Pygl<tm1a(KOMP)Wtsi> PMID:36077341
- Pzp2: Pzp<tm1Vln>/Pzp<tm1Vln> PMID:10487856
- Ret: Ret<tm3Cos>/Ret<tm3Cos> PMID:17050626
- Rgn: Rgn<tm1Aish>/Y PMID:16585534
- Rnase1 (ribonuclease, RNase A family, 1 (pancreatic)): Rnase1<tm1.2Rtrs>/Rnase1<tm1.2Rtrs> PMID:31053653
- Rnf180: Rnf180<tm1.1Jaru>/Rnf180<tm1.1Jaru> PMID:23926250
- Rnf216: Rnf216<em1Lijd>/Rnf216<em1Lijd> PMID:33724554
- sar: sar/sar PMID:1372986
- Scarb2: Scarb2<tm1Psa>/Scarb2<tm1Psa> PMID:25316793
- Scube3: Scube3<m1Mhda>/Scube3<m1Mhda> PMID:27815347
- Selenbp1: Selenbp1<tm1b(KOMP)Wtsi>/Selenbp1<tm1b(KOMP)Wtsi> PMID:29255262; Selenbp1<tm1b(KOMP)Wtsi>/Selenbp1<+> PMID:29255262
- Serpina1: Serpina1<em#Chmu>/Serpina1<em#Chmu> PMID:29453277
- Serpina3c: Serpina3c<em1Smoc>/Serpina3c<em1Smoc> PMID:35436587
- Serpinb9: Serpinb9<tm1Arp>/Serpinb9<tm1Arp> PMID:16618603
- Serpine1: Serpine1<tm1Mlg>/Serpine1<tm1Mlg> PMID:15869599; Serpine1<tm1Mlg>/Serpine1<tm1Mlg> PMID:17561000
- Slc13a1 (solute carrier family 13 (sodium/sulfate symporters), member 1): Slc13a1<tm1Mark>/Slc13a1<tm1Mark> PMID:14578452; Slc13a1<tm1Mark>/Slc13a1<+> PMID:14578452
- Slc16a2: Slc16a2<tm1.1Sref>/Y PMID:16709608
- Slc18a2: Slc18a2<tm1Mca>/Slc18a2<tm1Mca> PMID:9427251
- Slc25a19: Slc25a19<tm1Mjl>/Slc25a19<tm1Mjl> PMID:17035501
- Slc2a1: Slc2a1<Rgsc200>/Slc2a1<+> PMID:31399478
- Slc33a1: Slc33a1<tm1.1Lpu>/Slc33a1<+> PMID:24828632
- Slc6a8: Slc6a8<tm1e(KOMP)Wtsi>/Y PMID:30013483
- Slc9a6: Slc9a6<tm1Dgen>/Y PMID:21964919; Slc9a6<tm1Dgen>/Slc9a6<tm1Dgen> PMID:21964919
- Slk: Slk<Gt(BC0415)Wtsi>/Slk<Gt(BC0415)Wtsi> PMID:24868594
- Spindoc: Spindoc<em1Mtb>/Spindoc<em1Mtb> PMID:34737271; Spindoc<em2Mtb>/Spindoc<em2Mtb> PMID:34737271
- Surf1: Surf1<tm2.1Zev>/Surf1<tm2.1Zev> PMID:17210671
- Thap11: Thap11<em1Poche>/Thap11<em1Poche> PMID:35013307
- Thbd: Thbd<tm1(THBD)Sltz>/Thbd<tm1(THBD)Sltz> PMID:21885846; Thbd<tm1(THBD)Sltz>/Thbd<+> PMID:21885846; Thbd<tm1.1(THBD)Sltz>/Thbd<tm1.1(THBD)Sltz> PMID:21885846; 1 more
- Thra (thyroid hormone receptor alpha): Thra<tm3Jas>/Thra<tm3Jas> PMID:11416151; Thra<tm2Jas>/Thra<tm2Jas> PMID:11416151; Thra<tm1Brnt>/Thra<+> PMID:12869545; 1 more
- Timp2: Timp2<tm1Pds>/Timp2<tm1Pds> PMID:10827175
- Tm4sf5: Tm4sf5<em1Jwnl>/Tm4sf5<em1Jwnl> PMID:30956113
- Tmbim1: Tmbim1<tm1Noj>/Tmbim1<tm1Noj> PMID:16636500
- Tnfaip2: Tnfaip2<tm1.1Ohno>/Tnfaip2<tm1.1Ohno> PMID:33722931
- Tnfrsf21: Tnfrsf21<tm1Vmd>/Tnfrsf21<tm1Vmd> PMID:11714751
- Tpi1: Tpi1<a-m6Neu>/Tpi1<a-m6Neu> PMID:19220926; Tpi1<a-m6Neu>/Tpi1<+> PMID:19220926
- Tpo: Tpo<R479C>/Tpo<R479C> PMID:16762971
- Upp1: Upp1<tm1Gp>/Upp1<tm1Gp> PMID:15772079
- Uros: Uros<tm3Rjde>/Uros<tm3Rjde> PMID:16532394; Uros<tm2Rjde>/Uros<tm3Rjde> PMID:16532394
- Uts2: Uts2<tm1Ags>/Uts2<tm1Ags> PMID:21376094
- Vamp8: Vamp8<tm1Hong>/Vamp8<tm1Hong> PMID:18535671
- Vdr: Vdr<tm1Mbd>/Vdr<tm1Mbd> PMID:17275288
- Wfdc1: Wfdc1<tm1Bcm>/Wfdc1<tm1Bcm> PMID:25219356
- Ywhaq: Ywhaq<Gt(RRR746)Byg>/Ywhaq<+> PMID:17145769
- Zdhhc3: Zdhhc3<tm1.2Lusc>/Zdhhc3<tm1.2Lusc> PMID:27875292

Further genes annotated to more specific terms (73):
Abhd12 Abhd5 Ace Agtr1a Aifm1 Alb Aldh3a2 Alpl Angptl3 Angptl4 Angptl8 Arhgef10 Atp6v1h Cacna1a Cat Cebpb Cldn12 Cpeb2 Crim1 Cyp2c29 Dmd Dmp1 Drd3 Emb Enpp1
Fgf21 G0s2 Gad1 Galnt2 Galnt3 Gata5 Gch1 Gck Gckr Gm15441 Gpx3 Gsdma3 Hprt1 Ifitm5 Ihh Jak1 Kctd1 Kl Klhl3 Lmf1 Lrp2 Maf1 Mir144 Mir185 Mir451a
Ncf1 Nkx2-5 Nos2 Nppa Nr3c1 Nr3c2 Or51e1 Pk27053 Ptger1 Ptger2 Scd4 Slc12a1 Slc29a1 Slc5a2 Stim1 Tent5a Tnn Umod Vav2 Vav3 Wdr45 Xirp2 Zbtb40
